Filippi syndrome
Homo sapiens, Enrichr library Rare Diseases AutoRIF ARCHS4 Predictions

Set type: genes associated with a disease
Resource: https://amp.pharm.mssm.edu/geneshot/

Genes (200):
SLC16A1, DIAPH3, NDC1, NONO, SETD1A, SMC4, CKAP2, GTSE1, MELK, CENPF, SYNCRIP, RFWD3, LMNB1, TPX2, CCNB1, SPAG5, RAD51AP1, MIS18BP1, SERPINA7, SERBP1, TROAP, FUS, ARHGAP11A, BPIFC, BUB1B,
NSD2, CENPE, SGO2, GPC3, NUP205, TOPBP1, KHSRP, USP7, AADACL2, CDKN3, CIP2A, BUB3, SACK1D, KIFC1, BUB1, CCNA2, KIF14, KNSTRN, SERPINA11, HAL, IGF2BP1, SHCBP1, CBX2, STIL, XPO1,
APOH, FOXC1, ASPM, KIF4A, TMPO, EXO1, SERPIND1, IQGAP3, CDC25A, HNRNPA3, RCC2, MGME1, ILF3, INCENP, POM121, HUWE1, CDCA2, CEP55, KPNB1, SRRM2, CKAP5, RUMY3, RUMY2, GAS2L3, NUCKS1,
HMMR, SFPQ, CDCA8, DEPDC1, PRKDC, MAD2L1, LBR, ATAD2, CDCA5, SSRP1, KRT77, PARPBP, RRM2, UBE2T, SUPT16H, ITIH3, PRPF8, PTBP1, PLK1, CSE1L, AURKA, RACGAP1, BIRC5, NCAPG, XRCC5,
POLR2A, G2E3, BCOR, C5, HEATR1, DEK, SMC2, F2, EML4, HJURP, KPNA2, MCM4, BORA, STK24, SMPD4, NUP153, SRCAP, MDC1, DEPDC1B, EP300, KIF23, KIF2C, RRM1, HCFC1, UBP1,
PARP1, CDK1, LMNB2, SMARCC1, NUSAP1, TTK, NEK2, PRC1, SMC1A, RRP1B, NCAPD2, PBK, LARP1, DHFR, CCNB2, DIDO1, NCAPD3, NEMP1, KIF20B, RFC3, CKS2, TICRR, NEIL3, HNRNPA2B1, SGO1,
CNOT1, CCNF, NDC80, HNRNPD, KIF20A, KIF11, NCAPG2, NUF2, MKI67, SMC3, FBXO5, SPDL1, HNRNPUL1, RUMY4, ECT2, RAD21, SERPINF2, CKS1B, UGT2B10, ESPL1, FANCI, HMGB2, BLM, TRRAP, PLK4,
TOP2A, AURKB, IPO5, FOXM1, CDC25C, CDC20, CENPA, UBE2C, PIMREG, IPO7, CDCA3, KIF15, HNRNPA0, KIF22, DLGAP5, ITIH2, HNRNPU, ANLN, PSRC1, SKA3, PAICS, NCAPH, KIF18A, ACIN1, HASPIN
